Organism: Homo sapiens
Source: miEAA, GO Annotations indirect mature

microRNAs (74):
hsa-miR-5186 hsa-let-7e-5p hsa-miR-26b-5p hsa-let-7f-5p hsa-miR-511-3p hsa-miR-149-3p hsa-miR-513a-5p hsa-miR-5011-5p hsa-miR-550b-2-5p hsa-miR-3192-5p hsa-miR-3689b-3p hsa-miR-4635 hsa-miR-190a-3p hsa-miR-4500 hsa-miR-223-5p hsa-miR-4451 hsa-miR-567 hsa-let-7d-5p hsa-miR-6831-5p hsa-miR-27b-3p hsa-miR-3123 hsa-miR-216a-3p hsa-miR-6780a-5p hsa-miR-136-5p hsa-miR-490-3p
hsa-miR-3681-3p hsa-miR-4728-5p hsa-miR-3689a-3p hsa-let-7c-5p hsa-miR-4666a-5p hsa-miR-124-3p hsa-miR-1273h-5p hsa-miR-6814-5p hsa-miR-454-5p hsa-miR-6799-5p hsa-miR-377-5p hsa-miR-6785-5p hsa-miR-411-5p hsa-miR-7851-3p hsa-miR-6516-5p hsa-let-7g-5p hsa-miR-3927-3p hsa-miR-7106-5p hsa-let-7i-5p hsa-let-7a-5p hsa-miR-16-1-3p hsa-miR-30b-3p hsa-miR-200c-3p hsa-miR-382-5p hsa-miR-6867-5p
hsa-miR-6779-5p hsa-miR-27a-3p hsa-miR-128-3p hsa-let-7b-5p hsa-miR-127-5p hsa-miR-6086 hsa-miR-98-5p hsa-miR-7843-3p hsa-miR-455-3p hsa-miR-297 hsa-miR-4537 hsa-miR-18a-3p hsa-miR-101-3p hsa-miR-6499-3p hsa-miR-1227-3p hsa-miR-4458 hsa-miR-3689c hsa-miR-6883-5p hsa-miR-410-3p hsa-miR-3925-5p hsa-miR-584-3p hsa-miR-144-3p hsa-miR-6832-5p hsa-miR-4252

microRNA set: ubiquitin-like protein peptidase activity (GO:0019783)
